Gene set: PMC3568013-1471-2105-13-128-S4.xls-STK24-HGNC STK24
Species: Homo sapiens
Database: Enrichr library Rummagene kinases
Study: PMC3568013
Set type: gene sets mined from supplementary tables of open-access papers
Resource: https://rummagene.com/

Genes (98):
- AHSA1 (activator of HSP90 ATPase activity 1)
- SHOC1 (shortage in chiasmata 1)
- SNRPB (small nuclear ribonucleoprotein polypeptides B and B1)
- TRIM21 (tripartite motif containing 21)
- RIOK1 (RIO kinase 1)
- RTRAF (RNA transcription, translation and transport factor)
- HSPA5 (heat shock protein family A (Hsp70) member 5)
- TG (thyroglobulin)
- UBC (ubiquitin C)
- MOB4 (MOB family member 4, phocein)
- HSPA1L (heat shock protein family A (Hsp70) member 1 like)
- EEF1A1 (eukaryotic translation elongation factor 1 alpha 1)
- JPH3 (junctophilin 3)
- A1CF (APOBEC1 complementation factor)
- HNRNPA1 (heterogeneous nuclear ribonucleoprotein A1)
- MATR3 (matrin 3)
- SSBP1 (single stranded DNA binding protein 1)
- ENO1 (enolase 1)
- STRN3 (striatin 3)
- FAM184A (family with sequence similarity 184 member A)
- FHAD1 (forkhead associated phosphopeptide binding domain 1)
- STRIP1 (striatin interacting protein 1)
- ACAP2 (ArfGAP with coiled-coil, ankyrin repeat and PH domains 2)
- TUBA1C (tubulin alpha 1c)
- RPL5 (ribosomal protein L5)
- RPA1 (replication protein A1)
- RPLP1 (ribosomal protein lateral stalk subunit P1)
- JHY (junctional cadherin complex regulator)
- PPP2R1A (protein phosphatase 2 scaffold subunit Aalpha)
- SNRPD2 (small nuclear ribonucleoprotein D2 polypeptide)
- HSP90AB1 (heat shock protein 90 alpha family class B member 1)
- STRN (striatin)
- HHIPL2 (HHIP like 2)
- DDX1 (DEAD-box helicase 1)
- DDX5 (DEAD-box helicase 5)
- CAND1 (cullin associated and neddylation dissociated 1)
- CSE1L (chromosome segregation 1 like)
- EIF4B (eukaryotic translation initiation factor 4B)
- HNRNPU (heterogeneous nuclear ribonucleoprotein U)
- ANKFY1 (ankyrin repeat and FYVE domain containing 1)
- AKR1B15 (aldo-keto reductase family 1 member B15)
- AKR1B10 (aldo-keto reductase family 1 member B10)
- CNIH4 (cornichon family member 4)
- HSPA8 (heat shock protein family A (Hsp70) member 8)
- EWSR1 (EWS RNA binding protein 1)
- PPP2R1B (protein phosphatase 2 scaffold subunit Abeta)
- MCM7 (minichromosome maintenance complex component 7)
- TUBB4B (tubulin beta 4B class IVb)
- SNRPD1 (small nuclear ribonucleoprotein D1 polypeptide)
- G3BP2 (G3BP stress granule assembly factor 2)
- PPP2CA (protein phosphatase 2 catalytic subunit alpha)
- NUCLEOLIN (nucleolin multifunctional protein)
- CTNNA3 (catenin alpha 3)
- PDCD6IP (programmed cell death 6 interacting protein)
- HSP90AB3P (heat shock protein 90 alpha family class B member 3, pseudogene)
- EEF1A1P5 (eukaryotic translation elongation factor 1 alpha 1 pseudogene 5)
- STRIP2 (striatin interacting protein 2)
- HNRNPH3 (heterogeneous nuclear ribonucleoprotein H3)
- TAB1 (TGF-beta activated kinase 1 (MAP3K7) binding protein 1)
- SLMAP (sarcolemma associated protein)
- PIKFYVE (phosphoinositide kinase, FYVE-type zinc finger containing)
- STRN4 (striatin 4)
- HNRNPA3 (heterogeneous nuclear ribonucleoprotein A3)
- PDCD10 (programmed cell death 10)
- NCOR2 (nuclear receptor corepressor 2)
- HNRNPA1L3 (heterogeneous nuclear ribonucleoprotein A1 like 3)
- HSPD1 (heat shock protein family D (Hsp60) member 1)
- RPL19 (ribosomal protein L19)
- STK24 (serine/threonine kinase 24)
- SNRPD3 (small nuclear ribonucleoprotein D3 polypeptide)
- SUN1 (Sad1 and UNC84 domain containing 1)
- CC2D1A (coiled-coil and C2 domain containing 1A)
- SLC25A41 (solute carrier family 25 member 41)
- CA14 (carbonic anhydrase 14)
- YBX1 (Y-box binding protein 1)
- LSM14A (LSM14A mRNA processing body assembly factor)
- RBM10 (RNA binding motif protein 10)
- NRK (Nik related kinase)
- STAT3 (signal transducer and activator of transcription 3)
- REM2 (RRAD and GEM like GTPase 2)
- TAOK2 (TAO kinase 2)
- KCNK6 (potassium two pore domain channel subfamily K member 6)
- YBX3 (Y-box binding protein 3)
- RPS15A (ribosomal protein S15a)
- ZBTB24 (zinc finger and BTB domain containing 24)
- FASN (fatty acid synthase)
- HNRNPA1L2 (heterogeneous nuclear ribonucleoprotein A1 like 2)
- CAD (carbamoyl-phosphate synthetase 2, aspartate transcarbamylase, and dihydroorotase)
- KIF11 (kinesin family member 11)
- EEF1G (eukaryotic translation elongation factor 1 gamma)
- ANKRD11 (ankyrin repeat domain 11)
- MB (myoglobin)
- GGNBP2 (gametogenetin binding protein 2)
- NWD1 (NACHT and WD repeat domain containing 1)
- SYNCRIP (synaptotagmin binding cytoplasmic RNA interacting protein)
- ALDH18A1 (aldehyde dehydrogenase 18 family member A1)
- LDHB (lactate dehydrogenase B)
- ILF2 (interleukin enhancer binding factor 2)
